# rachis wide WBPhenotype:0001943

Organism: Caenorhabditis elegans
Source: WormEnrichr library RNAi Phenotypes WormBase 2018
Set type: genes associated with a phenotype

Genes (71):
aars-2, aco-2, acs-1, act-1, act-2, act-3, act-4, act-5, ani-2, arp-11, atln-1, C14C11.4, C49A9.9, cars-1, clec-207, clec-208, csn-6, cyk-4, dvc-1, E02H9.3, ect-2, eif-3.D, F21D5.7, F48G7.5, F48G7.7,
F48G7.8, fasn-1, fbxa-215, fem-3, gei-4, gld-2, gna-2, hmgs-1, hsp-90, hst-1, ints-4, itr-1, let-502, let-765, lin-45, mam-4, mdt-17, mek-2, mpk-1, nmy-2, noah-2, nssp-34, oma-1, osgn-1, ostd-1,
pap-1, pgm-3, pod-1, R186.3, R186.8, rab-11.1, rab-11.2, rho-1, rmd-1, rog-1, sptf-3, sqv-4, srpa-68, T02H6.3, tat-5, thoc-2, unc-45, Y41E3.1, Y54H5A.2, ZC376.8, zmp-2
